Compound: 5,6-Dichloro-1-beta-D-ribofuranosylbenzimidazole
Species: Homo sapiens
Database: DSigDB
Evidence: ChEMBL activity

Targets (1):
- ATAD5 (ATPase family AAA domain containing 5): Potency 8912.5 nM
